Organism: Homo sapiens
Source: Harmonizome dataset CTD Gene-Disease Associations (part 2 of 3)
Set type: disease
Association: gene-disease associations by manual literature curation
Measurement: association by literature curation

Genes, continued:
CXXC5 COLEC12 OSBPL1A GNAI3 UPP1 NAT2 SERPIND1 TES PAK1 VCAN ADCY6 PPP1R14A CENPI SARS1 VAMP2 FETUB PSD3 TNNI2 MCF2L RALGDS ZBTB10 CXCL16 BMI1 DENND2B LYPD1
PLCD3 SLC17A8 PDZRN3 ARIH2 ELL3 POLR1H CHD1L GRPEL2 SHB ANKRD17 STRIP2 AIG1 SLC16A12 CCDC88A LECT2 NDUFV3 PDK2 NPC2 HOXA1 NCAPG2 MED1 RAMP1 GABRA2 PIGA PIK3CA
STIM2 HELZ TMEM62 BTF3L4 SCAP EHBP1L1 ADCK5 MEF2C EAF2 SLK LRP5 RUNX1T1 NOS1 LYPLA1 MYBL1 SMOC2 S1PR3 ROCK2 AS3MT SMC4 RRM2B ZFP36L2 SOX2 AMBP CYP2S1
LAMA5 SPRY2 PHB1 FAAH NACC2 CBLL1 P2RX5 TRIM54 GAR1 OAZ2 ITM2C OTUD7B PSMD2 VIL1 CSTF2 SH3YL1 ST8SIA1 NDUFB3 RNF6 SFXN3 ASB13 TTC39C RCBTB2 RCL1 RNF213
MIR200B PAK6 ABHD11 TRIP12 AIF1 CDH11 DNAJB6 PHEX TNFAIP8 IFITM1 ESPL1 NECTIN3 RANGAP1 UBQLN1 FOXP2 HHIP CENPK UTRN LGALS2 GCKR MPEG1 RPL15 NRIP1 FOLR1 BLTP3B
GLO1 THNSL1 CCL17 EXTL1 HGFAC NDFIP2 AK2 CTDSP2 PDE4DIP AKR1C4 SLC5A9 TEX9 FDX2 TSTD1 DMD CYP11B2 ITGA1 ABLIM1 SLC12A4 WDHD1 FZD5 SLC51B PSEN2 PPRC1 DNAJA4
TPMT UBE2H IMPA1 H1-10 MERTK IFITM2 MAP1LC3A MBD1 HJURP PROX1 RFFL SKI ME2 SLC27A4 NCKAP1 GNB5 GYPC OSBPL3 NUP54 ACOT9 PHLDB2 BCO2 EMILIN2 SNAI1 NTRK1
CXCL11 PTPN1 PLEKHF1 NAV2 TFDP2 SPTLC2 CCNH GALE WWTR1 SLC16A7 DUSP14 P4HA2 LMAN1 IL13RA1 ARRB2 TBXAS1 ULK1 TAF9 RUFY3 TTF2 DCAF11 RDH10 NDUFB6 CCDC85B CLEC11A
ERMP1 SBNO1 TNK2 TINAGL1 NUAK2 QPRT PLPPR1 HDHD3 PPP1R15B PITPNM1 PPP2R5A CRLF1 CYB561 TLR5 PCBP1 CARMIL1 ST6GALNAC2 CCR2 CST3 RFX4 NCAM2 PIF1 SLC35E3 KLHL25 FAM89A
ACVR1B ABHD15 PIM2 TMPRSS6 HSD17B3 P2RX7 DEPP1 NOLC1 PDZK1 SLC16A3 CLDN3 IL7 JPT1 CD52 UBE2D3 ECM1 ARHGAP11A GAS7 RPS8 MAP1S AMY2B ERCC4 CLIC4 ANLN PGF
ADORA2B FCHSD2 C8A MYADM LRRN3 SGPL1 DAPK2 CLIC5 KANK1 SBK1 WAS MCC KCNE3 UBA7 GFI1 TFB1M SLC15A4 TMEM176A SLC45A3 COPE SIVA1 SCAMP5 RAD17 APH1B CYFIP2
SKIL CDH17 LTA4H SYN1 CSF2RB ATP5F1D TCF3 EIF2S2 TOMM20 SLC22A9 DPYSL3 UBE2B PLP2 SDCBP PSIP1 CACNA1A ALS2 HES6 GFRA2 PTPRO IRF6 RSRP1 PPP1CB PELI1 PTGR1
GABRB1 SULF2 CRABP2 PSRC1 RPS6KA3 PLAGL1 CHCHD2 CHST14 FITM2 KIF26B XPO7 ZBTB2 RELL1 PKNOX2 ST8SIA3 CENPP RBM43 WBP1L ADRB1 C1GALT1 EVI2A NBL1 PLOD3 RGCC MAPK6
ADAM8 ADCY7 SVIL GLRA1 NME4 VAT1 SPARCL1 ARID1A GBP1 NGFR BNIP3L PLCB1 ART3 UBE2J1 GPC4 CPA1 NIT1 MFHAS1 ONECUT1 RHBDF1 MLC1 ATOX1 CENPH RBM33 ASPG
EFNA3 AGTPBP1 COBL PPP2R5E PACSIN2 SUOX CPE SMOX NDC80 PLA2G2A STC2 FANCG ATAD2 HDAC4 LAMP3 TRAF4 NDUFV2 CCPG1 FNBP1 STK17B TRAP1 RAD23A PLCB4 RPS7 CYP21A2
MYO5A SLC7A1 OGDH LCK POSTN MT1X DNAJC18 CCL21 UGT3A1 CYP4F12 THAP3 TMEM9B PPP1R42 KLHDC7A ZNF395 TNNT1 ERCC3 ACVR1 QDPR MR1 PIK3R2 GRIK5 NFE2 EIF4G3 CRY2
LMO4 GPR155 NECTIN2 FLG FAR1 ACP1 KCNAB1 MSH3 SOAT2 TMEM106B INPP4A HLA-A CHPF MRPS2 TSPYL4 VPS29 VNN3P RREB1 NIFK PAQR7 CBFA2T3 FER OTX1 RIOK2 AGFG2
SERPINA12 CPPED1 MLLT6 NPNT GSE1 GDF11 CCNT1 EARS2 CLDN14 NTM PTPN11 SLC8A1 IL23A PTHLH ERBB3 RASA1 MAPK13 EIF3A FSCN1 EIF4G2 POLA2 MTHFD1 SYK GLI1 RPS3
SERPINC1 EP300 AXL CRH FOXN3 ACSS1 EEPD1 TMTC2 AQP11 SH3BGRL TROAP ATP5PF NDUFA13 DDX1 TYK2 SDHD CLN8 WNT5B EPS15 SESN3 CDK16 FLI1 RNF43 DNAJC9 DAO
FAIM NASP GPRC5A MPG SPRR1A SOX11 SLC46A1 PPP2CB DLGAP5 HOMER1 MIR21 RASA2 FANCB B4GALNT1 MUC13 DNAJC19 HSPA13 SCFD1 EPDR1 GTF2A2 ELMOD3 ABHD14A SEC61B FN3K EPC2
ATP11C CAPN10 PRSS16 HAP1 CKS2 GK CCL8 SLC25A5 PRKAR2B SYNE1 TPM2 CORO1A TBL1XR1 SLCO4A1 ATP2B4 MAPK10 HNRNPA2B1 RAD51B ZBP1 SCLY DDX39A MFN2 EHBP1 CCAR1 TRA2B
SLC26A1 BNIP2 SUCLA2 EIF2B4 VASN SIGMAR1 MAST3 ATG16L2 FRRS1 RASL10B CMAHP VPS72 SHROOM1 EIF5A IL6ST CALM2 IFI30 PFKM ELL2 ETFB CDA LAPTM5 NEDD4 MARS2 IGSF8
TMED7 SLC49A4 EYA3 UGGT2 SLC39A5 PKDCC STK40 CADPS TUBA3E MTMR6 DMXL2 MYH1 G3BP1 ADCY9 QPCT PPID RAD54B PKIA DSCC1 KNL1 KPNA4 GALNT10 SDHC PMS2 JAM2
TIE1 COL15A1 FOXJ1 ANKRD11 SEC24D TMEM140 VAMP1 CDC42 MEF2D RPL41 RNF13 THPO DRD2 GPC1 NID1 DKC1 MMP8 FLCN FBN2 BCL10 CCNL1 SLC22A3 MT3 DAB2 CDK2AP2
INPP1 LRP4 MRPS18B BAIAP2 CDCA7L PIK3R5 TDRD7 NOTUM FILIP1L CD276 CISD1 NDUFS3 WNT11 FRMD4B CDV3 ITGAX CHI3L1 EMP3 FZD2 MRE11 CCL1 KCNQ1 IL15 CHID1 LONRF1
RANBP6 WDR18 LSM4 HK3 ZFTRAF1 MRPS18A ACOX3 LONP2 HUNK POLI POLE4 LHX1 SPP2 TRAM2 PLXNB1 PEX14 NRAP TRMT6 UBE2E2 CASZ1 AMACR HNRNPH1 LXN MRC1 MTSS1
PALLD LNPEP CAMK2G ARL4A NUP88 G2E3 MPST ELF1 TIMM17A MYOG CLEC10A FADD DCXR HMBS H3-4 HPSE BEX4 SERPINB6 NAPEPLD INSL6 CD27 CTSA TIPE1 CREB3L2 MORC3
PITPNB AHSA2P ANGPTL6 GTF2A1 RBP2 ABCA3 GMPPA RASSF3 HLA-DRB5 SMURF1 AFM C4A PRRG4 FPGS MRPL9 PIK3AP1 TIMM10 GMPR NLN PRG4 ADAM10 PITPNC1 CTBP2 GALK1 CANX
PGM2L1 CENPM MAP2K7 AMD1 NDUFA3 PPP1R1A HGD PTX3 ADAMTS9 KLF11 PYCR1 GAS2 SNRK SELENOM ADORA3 PSME1 AOC2 PLA2G2C USP6NL CHST12 SLC31A1 VTI1B FBXO33 PIP4P2 NOC2L
FITM1 TAFA5 PPP1R3G ROGDI IMP4 PKNOX1 BCL9L CATSPERD CCDC47 PLA2G5 ABCA5 POLQ DNAJB11 KALRN NAB1 MLLT11 CD93 SMPDL3A IRF8 CDC42BPA FAM107A PEA15 RFC4 PTPN6 CAMK4
TUBB2B CYB5B RAB31 STAT5A SPTBN1 GLS CRTAP ZCCHC24 ABI2 CDYL RPS21 PREB CEBPZ WDR3 NANS LAD1 GEMIN6 MANBA RHOJ LHX6 MAS1 RPL36 UBE2S NDUFA6 NINJ2
PRMT7 SLC16A11 ADAMTS7 RBM15 DNM1 AKAP8 BBS2 MRPL4 ARID4A SLC9A7 ORC4 OSTC TMEM47 LYPLAL1 MYH2 YPEL3 GBP3 UGT2B15 SFPQ CPSF4L IL36B RACK1 AK1 PAFAH1B1 ADCYAP1
GREB1 TIA1 YBX3 MYCBP2 GNB2 YY1 OGN TNFSF12 NEXN AKAP1 RAB4A RHOBTB1 ARF6 FRY CHRNA4 SELL PENK AKR7A2 GAD2 ATP1A2 PA2G4 SHANK3 PGLS ATRNL1 XK
CNKSR3 IRAG2 ULK2 GNG4 HSF2 GDPD1 FUT4 NAE1 UCHL3 GALNT2 RNF138 COPG1 SAXO6 VARS1 LYNX1 PHKG2 MREG TTC39B ATE1 TRIM13 MOV10 PLEK ABTB3 FEZ2 PTPRU
CMTM7 PEX12 NUP205 HACD1 C1QTNF5 TLCD4 PTS PAFAH2 TSPAN2 FMO4 NADK TGIF2 GBA2 SYNRG RPE TOR2A ACTR6 TCP11L1 HOXC4 OSGEP ANAPC10 CYP4F8 KIF11 GPC3 SCN1B
HNRNPR EDN2 CUX1 CD82 TIPIN NUDT4 PDLIM2 DNASE1L3 PAK2 PSME4 NUP58 ITPR2 HIVEP2 RPL10A ITGA4 CAPG TYRO3 OIP5 CD53 F13A1 NDUFA7 NUDT1 PRKCI RNPEP DLK1
BEX1 SMPD2 MPC2 DCX BCL2L14 ZC3H12A RAB5B HNRNPD SCX AP3M1 PLXNC1 BRD3 PBXIP1 CHRM2 IRF2BP2 ASAH2 PIAS2 STEAP3 SURF1 TCEAL8 SPR ECHDC3 CBLC DLD TMEM171
GLCE NOD1 AKAP10 DNAJC7 TANC1 CUL5 RPS6KC1 EEF2K POLD2 GPCPD1 PANK3 EREG PYCARD IRAK1 MGA TRMU IRGM DHX16 AAMDC AMDHD1 HOXB4 TIMM8A ARHGEF19 IL11RA UROC1
DNASE2B PRELID3B RAD54L SSR1 JMJD6 CYLD SLC25A3 CRY1 LTC4S TOPBP1 C7 DDX3X KCND2 SUCLG2 TERT MAP2 GRIA1 ART4 WNT10A MXRA8 TCEAL9 SNCB TYSND1 BUB3 CPA2
EEA1 ARHGAP24 PDCL3 POU3F1 SLC30A10 MOXD1 AKTIP CELSR1 SLC25A23 SPINT1 NELFE PRPF19 IFT80 WWC1 MAGED1 SELENOI NAGK SNAP29 SH3BGRL3 HEXIM1 USF2 TMTC4 SRMS ATP6V0E2 FOXL1
SRSF7 OAS1 PEX3 AP2M1 NPHP4 CERT1 RERE B4GALT6 NAA38 CCR9 LAP3 ATF7IP PHTF2 LDB3 GABRG2 TCP1 ALDH7A1 SLC1A1 TFAP2C CLEC7A CLCA1 DHODH CDK5R1 TNFSF4 ETV4
MTHFD1L CLIP1 MSX2 DTYMK F11R RRS1 MAL SLC6A3 KIFC3 GLTP CD5L RPL4 DDHD1 MPZL2 TRIM25 IPO5 CDC42SE1 ITPK1 APLP1 LPGAT1 EIF1AX FBLIM1 KIF2A GTPBP4 WLS
PLIN4 ARAP2 LDHD RALGPS2 ARF3 CD46 HCN4 BAZ2B CREB3L3 RNF103 HNF1B GPHN GOLM1 GCA LAT SNU13 RNF207 ALKBH7 SPATA6 PACC1 TMEM64 MIR10B FCF1 MORC4 KPNA6
TBC1D2B CRYBG3 PRELID2 NUDT18 MARCHF6 SEZ6 SERPINA11 ADCK2 KHDRBS3 TENT4A CSTF2T STRN4 CAPN5 TYR TMEM37 VAV3 RNASEH2A MAP4 ACY1 DAPK3 DKK3 SCGB1A1 DDX5 PLCE1 NISCH
TJP2 CDH5 VEGFC RARG PRSS23 BDKRB1 CD69 ALOX15 MRPS6 UBE2L6 FRZB DFFB PLPP1 LTBP1 SEMA3C NCAPD2 IQGAP2 RPN2 KCNQ2 EIF4B ALG2 EEIG1 DPH5 TNKS2 PLPBP
ARL3 WDR46 SMAD9 ATOSA PFKFB2 MUM1 SGCB UBE2K TOMM70 MIDN SLC30A2 TAOK3 FASTKD4 PKMYT1 MOCS1 HPCAL4 DNAJC5 SLC25A15 FAABTP ABR PIP5K1B CD2AP ATP7B STAT6 COL5A1
MAP2K4 SLC6A8 IL3 CNRIP1 ANKRD13B ATXN7L3B LRTM1 TMEM167A BMP8B SLC38A9 PHF20 TSR1 LRP8 ZDHHC23 VWA1 NIT2 WWC2 ADAM2 BRWD3 SKAP2 PHOSPHO1 DHRS7B GSAP FZD1 H3C8
RIOK3 LOXL4 SETD7 B3GALNT2 GNAT2 SENP2 AQR KATNAL1 ABCC9 MIB2 MAGIX RPL12 HAGH SAMD4A ADCY2 DAAM1 CAPZA1 CASP8AP2 PTGES2 MANEA NDC1 SLC27A3 IPO4 LIMK2 LIMK1
GALT PFDN5 DOCK4 TNFSF14 BBS4 ACP2 RFWD3 PABPC4 KCND3 TSPAN5 SEM1 FMOD FGFR2 GSDME RPS27 ALDH3B1 TM7SF2 UGT1A4 E2F7 GLI2 HIVEP1 HNRNPDL BAZ1A H1-2 GRIA3
BMP6 TNNI3 DRD1 COL6A1 GABRB3 ECE1 PAX6 MPC1 FANCI DOCK9 PPIB SLCO1A2 HNRNPK SLC32A1 PALMD RNF19B NBR1 TLCD1 CYGB GPRC5B TWIST1 ST8SIA2 NKD1 ITIH5 SURF4
ETV6 NRXN1 CLCN5 ADH5 SLC44A4 SMC1A SGO2 TSC22D2 SGK3 KDELR3 CYB5R1 RDX MFSD2A CDS1 PTPRN2 NDUFV1 BHLHE41 STAT4 INF2 NSD3 CNTLN KRTCAP2 MRPS16 MIR214 TMEM204
TBPL1 SMYD1 ONECUT2 TULP4 CEP76 TBCEL AGPAT1 DDX52 SENP7 COQ2 TRDN TUB ADTRP BICC1 EIF2B2 SLC22A15 DIPK1A GSC ST3GAL3 USP43 GPRASP3 TGDS FGF9 FCER1G NOTCH2
PDHB CRIP1 DBF4 CSNK1D SCN5A NNT ALOX12 ERBB4 RPL23 HTRA2 MIR205 INTS12 TMEM138 OAZ3 SUSD1 TATDN2 PGLYRP2 GJC1 N4BP2L2 ITGB7 SEL1L REV1 EPN2 ARL6IP1 TIMM8B
ATP1B2 ATG12 DEGS1 DPEP1 GCDH MN1 DDB1 GJA5 DDX46 LTBP2 MPDZ TOX3 PCCB MASP2 PANK1 CBX4 POLE3 MMP10 ICAM2 RUVBL1 STAU2 RPS14 TLE1 RIPK4 USP3
SMPD1 PDX1 NFKBIE CRISPLD2 HPN ANK3 TM4SF1 MBNL2 CACNA1G SLC25A1 DUSP2 IFT70B CD247 FRYL IL3RA S100A16 OCRL MED30 CYP20A1 TRMT10A ORMDL2 RNF38 UTP4 CLCN4 GNPNAT1
PRTG SSTR4 SH3BGRL2 RUNDC3A QTRT1 ARHGEF5 ZNF503 RBM19 MICAL1 EPM2AIP1 PEX1 MRPL38 NOB1 TMLHE YWHAE AGTR2 BUB1B ATP5F1C RASA3 FERMT2 CHST15 SPRED1 DPT ARHGAP22 PAFAH1B3
AGPAT2 INPP5A PAPSS1 CCDC80 IDH3B STK38 RETREG1 TACC2 PGAP2 PLXDC2 BAZ1B PALM2AKAP2 FRMD6 RAB11A DTX4 SEMA3B GPM6B AKR1B1 PDHA1 SLC4A1 INHA IL10RA PGM1 TOP2B RPLP0
COL4A2 LIPA DAP GINS1 TNFAIP6 YWHAQ H19 KLK1 SMARCA4 RPS27L ACSS3 ACTN3 TFAP4 PABIR2 PXYLP1 LHX2 RPAIN FXR1 PLD3 DOCK8 SPRED2 ENTPD4 KIF3A TMED5 WDR47
DYNC2LI1 LAPTM4B PSMD6 KCNK2 SLC25A51 ACBD5 SETMAR LRATD1 CALML4 ABHD3 PRRX2 TMEM86A AGPAT5 SDSL ZFP37 SMTN TLN2 RASSF7 ELK3 SLC3A1 SUSD2 DRAM1 NDST1 PPIL1 RBM12
GOLGA3 FPR2 FGGY NOP16 FGFBP1 TTC7B CRYBG1 PCMTD2 HSPA12A PELI2 PAPOLA ADD1 STMN3 CLDN15 PIM3 CHRM3 SLC37A1 CRYBB3 VBP1 PRRC2B SIDT1 SPIRE2 ZNHIT3 ARL10 MYCBPAP
KCTD6 EEF1AKMT2 HOXB3 DHX38 MED18 ABCF3 ASPDH CCDC124 TYW3 RYR1 RAD23B PPM1D PDPK1 SLC9A1 MTARC1 FAM111A P2RX2 CSF2RA KLHL21 CLEC2D DCTPP1 NDUFB2 FNBP1L TIMM9 COX15
GFPT1 IFI44L EHD1 SCG5 ENAH TBX21 MC1R MAGI1 ZC3HAV1 CALM3 ANP32A CDH13 RND3 FANCD2 CNN1 KMT2A LAMC1 GLA HLA-DMB CDADC1 SLC25A32 MOG VAV1 WBP1 CBX2
TCIRG1 NUP93 NSL1 PLSCR2 LLGL2 RNF19A NSD1 ACVR2A JPH3 KCTD1 BRAP DBNDD2 WNK4 HACD2 NDUFB7 ANKRD46 CAB39L GALR1 SPEN TMEM123 MIR20B MCU MYEF2 APTX AP1M1
TPST2 GFRA3 PRELP TRIM36 LIPH PTOV1 FAM168A RBBP9 ERI2 SEMA3E OPN3 TOR1AIP1 TSPAN3 FKBP2 LPCAT1 NFATC4 JAK3 MIR34A MAN2A1 IER5L PUS1 TRPM4 ANK1 RAPH1 GOSR2
PCYOX1 FUCA1 TGOLN2 LRBA MT-CO3 NNAT TAF9B DPP3 EFHD2 UGT1A10 VHL ERCC5 IVL CRYZ PRDX3 IGFBP6 GUCY1B2 CCDC106 AFG2A RSPRY1 OMG DDX51 MARVELD3 FBXW9 BAHD1
CPED1 MAD2L1BP CDK5R2 ZNF608 NPHS1 MYLIP OXTR GABBR2 MYBPC3 NGLY1 PPP1R13B PGPEP1 RHBDD2 EED STAB2 PRKG2 CGGBP1 TMX4 ORMDL3 EXOC4 TTPAL GOLIM4 GTPBP1 VRK2 FBXO3
IL17RD MARCHF2 SYNJ2BP ARHGEF1 MYL11 CLDN6 UTP20 OLA1 S1PR5 MIA YARS2 MIS18BP1 STYX UNC119 MFSD1 TAP2 FMR1 IP6K2 PPIC MAP7 ENTPD1 HDAC6 HS3ST1 TCF12 PPP1R2
RBMX WNK1 PAX3 HES5 CPNE8 NCALD NRN1 RAI14 FBN1 RETN GATM ITGB6 CIDEC SESN1 ZNF362 SNX21 TRIM45 ACTL7B DMAC2 PRKAR2A NUCKS1 SERPINB8 EPHA1 MRPL12 DNAJC12
RGS10 ACVR2B CYP2J2 FXYD2 LGR4 RAB20 DYNC1H1 RPS15A ATP6AP2 SLC25A13 PRKCQ FRMD4A SRPK2 YPEL5 KRT1 ANKRD1 MITF VPS13D FAM149A GTF2H4 BLOC1S6 NAA50 DNPEP MAGOH ERO1B
ZC3H13 SMYD2 LIG3 ASH1L PNMT ATP6V0B RNF141 SLC38A10 CD109 SDAD1 CENPQ HACD3 EPHB4 QTMAN PKN2 ELK4 SHISA5 UNC45B C1GALT1C1 MED14 ZBTB44 UGT1A5 PRMT3 BYSL NECAB1
ENPP5 LORICRIN SPSB2 SERTAD4 THOC2 TRIP10 HUS1 PRRC2A ELK1 TNNT2 TMEM160 BRIP1 UNC5A SLC35F3 CAPSL DAPL1 PLAC8 PDE7A CPVL DNTT TLCD5 PNN BRD2 AVPI1 CPD
GABRD DNAI4 STARD4 KIF18A RALA DDAH2 CD3D DYRK2 FTSJ3 SNTG1 POLRMT LCN12 TMEM214 GNAO1 WRNIP1 HIBADH MTERF2 MACF1 CSMD1 EDEM1 SLC16A13 SERP1 EGFLAM TARS1 HINT1
PTPRE MIR200A CUL3 DGUOK THOC3 ST3GAL6 CEP135 PDIK1L ACTL6A NEURL2 CYP2G1P BCLAF1 NFATC1 APOC1 NQO2 GAL SRD5A2 CAMK2D TOB1 SLC17A3 RIN3 SLC35F2 PPA1 PHF6 SERINC5
DNA2 NFS1 GNG8 TAF7 NAP1L5 ACAD11 CIB2 C4BPB ANGPTL3 NDUFB9 HIRIP3 MYL4 SUMF1 KDM5A LARP7 YKT6 EBNA1BP2 MED10 LRPPRC SLC46A3 MAPRE3 GUK1 BCAP29 ZDHHC14 TM6SF2
PTGFRN BICD2 CLDN23 UTS2 ASH2L SORBS2 VSNL1 AP1S1 HNRNPAB PDPN MLXIPL RPS20 SLC47A1 HPD NEK6 TMEM158 ANGPTL2 ASCL1 KIF1A TPR CENPU NCEH1 XAF1 ATP6V1B2 MYO6
C2 SRPX CXCL13 PDE4A PECAM1 GUCY1B1 CCR7 HPGDS DHX9 B4GALT1 PRKAR1A RARRES2 ARID5B ETNK1 COX17 CCT7 LBH CHGA TBXA2R NOX1 PAWR WARS1 SNAI2 TENM2 HASPIN
FCGR1A GSDMD SORBS3 GPR146 CHCHD7 NDE1 DMRT1 DCPS MXRA7 PATL1 UBE2J2 CR1L CLEC4D DVL3 RHEBL1 CHFR ASAP1 MRPL46 STK11IP CLPS RORB USO1 CMPK1 XYLT1 ABCD1
SLC7A6OS MEGF8 EIF3J PPP1R3D IL17D FXYD6 GRM3 FEM1C HSPBAP1 PGBD5 CHD4 PTK6 AGFG1 SLC35B4 NEB PFDN2 MCOLN2 SPNS2 TLK2 ORAI1 DCUN1D4 CCDC68 RWDD4 DNAJC8 KBTBD11
GMEB1 DMPK BRCC3 NUBP1 MIB1 DEPDC7 CCDC126 TIMM21 BARX2 PHLDB3 TMEM115 DYSF TAF15 CEP83 PES1 ACYP1 NEURL3 CCNL2 MTF2 GBP4 OXT CCK GTPBP10 ANKRD42 DZIP1L
ASB10 CD28 ANTXR2 TSLP KRT5 EXOSC2 SLC7A8 PYGB ZNF565 ACTR3 MARCKSL1 ARHGEF10L SLC26A2 RPS10 MTR MND1 PLCD4 INSM1 IGSF9 MRPL13 P2RY14 WDR6 SCRN1 SPTBN2 CDON
TRIM27 UFM1 TMX1 C4BPA NXN CD3E MASTL CPSF6 MAD1L1 GFPT2 MED13 RAB12 HCRTR1 SOX5 GOLGA2 PCBP2 GYG1 PCMTD1 DOK4 SPCS2 RAG1 C3AR1 IL11 NR4A3 KRT15
LSR KCNJ11 PTBP1 RDH11 CSE1L SPRY4 ORC1 AHRR GPER1 TRAPPC6A CPN2 PLAC9 RHBDD3 SLC4A8 SCML2 HAGHL CTNNBIP1 SHLD2 TESK2 GRAP2 KCNH5 MIS12 ACRBP ANKRD40 SLC10A6
TMEM125 TMEM70 ELMO3 ENPP4 SLC25A17 POLR2H TAB2 STXBP2 PCBP3 INSRR MIR375 SH3D19 RPL7L1 VDAC3 SHBG KIT NRCAM NANOG GULP1 ARRB1 FLNC BCR HEPH AZGP1 NPR1
SRSF3 PCOLCE CD48 IQGAP1 CYC1 TYROBP FKBP14 FANCL FBXL20 PNPO METRN MAMDC2 GPR19 PSMD3 PIK3IP1 SLC13A5 RGS12 ARPC4 RCC2 TFCP2L1 GIT2 TOR1A B3GALNT1 CXCL6 COXFA4
ARSA DNAJC1 IFT25 FNBP4 TMEM14A TCP11L2 TM6SF1 ZSWIM6 UIMC1 POLD3 ST3GAL2 ADI1 CAPN6 MECP2 PNP KRT17 CYP11B1 S100G VMP1 XRCC6 NSD2 ADAM9 HPCAL1 IDO1 PPP2R2B
JAG1 GCNT1 MTARC2 FKBP10 GBX2 WNT10B GLIPR2 SLN WDR12 GFM1 BCO1 TMCC1 SNN MXD4 AGPAT4 GSTO2 KIF18B INPP5D RBP7 TLN1 STRBP SP4 EEF1E1 ACIN1 SLC16A4
PJA2 GLCCI1 SEPTIN9 SARAF ISCA1 NKX2-5 ANXA11 ZIC1 OXR1 TIMM13 ACER2 RUNX1 TPPP3 F2RL2 NENF CORO6 STOML2 SLC6A19 LRFN3 ST6GALNAC6 PROZ CALCOCO1 CTSV KBTBD2 KLHDC10
GLT1D1 EDA2R TSN ARMCX1 CCDC28A HLA-DMA POFUT2 UGGT1 CFAP263 SHE RNF44 ZDHHC5 HPDL ENOPH1 CUTA PRTFDC1 CYP26C1 RAB11FIP2 DOLK PLEKHA4 PRRT1 XRN1 GTF2E2 MINDY2 POP5
FASTKD5 SCML4 IDO2 SERHL CCDC22 ATP5PO MTX3 PNOC PERP RPL27A IQCE P2RY1 EDNRA IL24 TNFRSF9 CFP GAS2L3 MEIS1 ANAPC5 SOSTDC1 MAP6 GLG1 SPATA7 SERINC1 PRKCSH
SMYD3 HSPB3 PRPF8 RPRM REEP3 ERAP1 STAG1 MYL6 AFAP1 PHB2 EHD2 SMN1 ZCCHC7 RNF14 SCARA5 NDUFS2 SNRPN PRKAG2 PEX2 MAX PPM1G RPS27A SAMD9L KAT6B MIOX
GTF2B ELOVL7 OTUD1 LGMN TUBA1B HNRNPU RPL7 BIN1 LGALS8 ESRRG DTL MVK RPL10 RUNX3 RPS2 LYN PTGES CRCP NLE1 DOCK5 CALR3 PLEKHF2 ZDHHC21 CCDC25 CPA5
POLR3D PRM1 MIR183 CCL25 GAL3ST1 LST1 AP4E1 CHAD SYTL4 OLFML2B DHX33 ITGB1BP2 PRDM16 ATOH8 SLC44A3 PFDN4 GLRA3 FMN1 SLC39A3 HMGA1 ECEL1 HGS SCGB3A2 MEGF9 AMN1
CFHR1 DNAJC6 REG4 POMP MRC2 ANAPC11 DYNLRB1 KLB PUS10 SPTAN1 TMOD2 ITGA3 CCL19 MXI1 HBA1 HLA-DQB1 IFT88 XRCC2 MMAB KCTD15 AGPS NFATC2 SEC14L2 PRMT2 THOP1
WFDC1 ABHD6 NIPSNAP1 DIDO1 NXF1 EPSTI1 CD37 SDC3 SP5 GALR2 RHPN2 SLC39A7 CCRL2 AGTRAP P2RY6 SNRPA PLEKHO1 MLPH IL9 WIPF1 SOCS5 SHC1 CCR1 NPC1 RIPK1
YWHAH FSHR STK11 OGA TPP1 FBLN5 SRSF5 CASP10 THBS2 ITGB4 BEX2 SLC17A7 PPT1 PBLD ANAPC1 CTRB1 HOXA5 KLC1 KDM2B ASTL TRIM59 ZNF707 PIN1 TRMT10B NPR2
CNDP2 ATP2A3 B3GNT2 STX4 BMAL2 CIT URM1 ROBO1 CUL4A COL4A6 HAAO MED13L ARHGAP6 MORF4L2 SYVN1 MKLN1 TBC1D8 SRPK1 RPS4X GIPC1 CARS2 SLC5A3 CLCN3 ELAVL1 TLR6
PABPC1 APLP2 MARK2 NAPB EPB41L5 PACRG ELAC2 DYNLT1 LRP3 TEAD2 DIS3 FBH1 MAB21L2 PGS1 TBC1D16 AKIRIN1 METTL27 FBXL3 CLPP SKP1 PEX11B CD8B THEM4 CBR4 KCNK12
MYOZ2 SPIN1 NAGLU TUBG2 ADH6 PPP1R7 MRPS34 SLC35B3 NUDCD2 TASOR NUDT16L1 PARP16 PGAP1 LARS1 OSBPL5 HCCS SMAP1 MLXIP MED21 CYB5R2 EIF2AK1 LCMT1 STAM CCDC93 COG6
RNF24 ELOC RNF186 STX16 DPP6 NDUFB11 ZIC2 ARVCF HPS5 OLR1 ALDH5A1 AGR2 SLIT2 ETV5 ATF1 BCAR3 IDE MYH9 EOMES IFI35 CD58 RGS17 HSPB7 RPIA PIP4K2A
CSF3R TNRC6A UQCRH MMP15 BSPRY RAB23 RBM5 CNN2 SEMA6A MUTYH SAP18 FOXD1 MLLT3 RPS16 ARL5B CSDE1 SSBP1 SASH1 BMPR1A SLC6A2 COX5B ARL6IP5 CCT5 NIBAN1 BMPR2
CHST8 UNC50 MPHOSPH8 SLC25A34 ANAPC4 MYLK2 SLC75A1 MIR150 RMDN2 ISY1 HOOK3 TLL1 RHOT2 AMMECR1L BRD1 TM2D1 COIL PHC1 ZHX1 SNHG11 WDR45B PPDPF KANK2 IRF2BPL MAN2B2
PRXL2A IGDCC4 UBR1 VPS37B MIR27B ZC2HC1A P3H2 TET1 HOXB2 SPPL2A ATG4B CDK10 AFMID TNS4 HDHD2 VAMP3 SIRT7 SNX8 REPS1 KRCC1 TSG101 ZFYVE1 TUT7 CCDC117 TMEM147
RTCA HYI PEX5 PLCXD1 WDR31 CDK8 SUPT3H HDGFL3 MTMR11 SMC5 CARM1 PNLIPRP2 GPR39 TUBGCP3 ZFHX3 CHRNA1 SMAD5 PRP4K GABPB1 UQCRB ATP6V0D2 AHSA1 GRIK2 MMP16 CKAP2L
NPTX1 CRIM1 NCF4 SACK1D PTPRR IQGAP3 NTHL1 ASRGL1 SEC63 PARVA BECN1 RAD51C MT1F RAC2 METAP2 VDAC2 PDE4D FBF1 CRYBA2 PSMG4 SFR1 DNAJB12 NFXL1 PRSS27 SP8
VRK3 SDR9C7 GUCA1B CENPC TTC7A ASB4 MGAT4A HPS4 ATRX CAST PRDX4 GNRHR MEIS2 RGS9 ABCB6 NUP155 RAB5A TMED9 POLR3K AQP2 REV3L UPF3B IRX3 FLT4 ESPN
PGAM2 GRB7 ZMYND8 CLDN11 SLC36A1 ADPGK LTN1 TMEM165 JPT2 NADK2 HOXA4 PNO1 UBAC1 RWDD2B MAPKAPK5 PPHLN1 ERCC8 HKDC1 URI1 HOOK1 CUEDC2 RABGAP1 MRPS25 TMEM53 RUFY2
MRTO4 MAEA FUT7 SCTR TWIST2 MARVELD1 REPIN1 DLL4 DLX4 HYCC1 PARP12 LCOR TUBB4A MARCHF5 BLK MICALL2 PKP3 MOCS2 IYD IGFBPL1 ANKHD1 HAPLN2 CCDC92 SART3 RASAL1

Gene set: Hepatomegaly
Abnormally increased size of the liver. (Human Phenotype Ontology, HP_0002240)
Link: http://ctdbase.org/detail.go?type=disease&acc=MESH:D006529
